Elevated circulating N,N-dimethylglycine concentration
Homo sapiens, Human Phenotype Ontology gene annotations

An increased concentration of N,N-dimethylglycine in the circulation.

Identifier: HP:0031945
Synonyms: Elevated N,N-dimethylglycine level
Parent terms: is a Abnormal circulating non-proteinogenic amino acid concentration

Genes with this phenotype in their diseases (1):
- DMGDH (dimethylglycine dehydrogenase): dimethylglycine dehydrogenase deficiency (OMIM:605850)
